Organism: Danio rerio
Source: FishEnrichr library GO Biological Process GeneRIF Predicted zscore
Set type: genes predicted for the term from their co-expression with genes already linked to it

Genes (72):
tmsb4x, creb3l2, jam3b, hoxd4a, smo, fbln1, net1, rpl5a, and1, foxo4, her8a, inppl1a, rps19, cemip2, gbx2, col2a1b, tbx2a, pax9, septin9a, fgfr2, cdkn1ca, col4a5, vsx1, crabp2a, six3b,
cdh2, msna, ewsr1a, klf6a, rpl36, hoxb8a, rpl22l1, adgra2, plod1a, akt2, fgf10a, dusp6, ackr3b, mdka, naca, pax6b, ryk, gpc4, boc, tfap2a, notch1b, hmcn2, yap1, gli2a, hes1,
arf5, fzd2, otpb, il6st, mmp11a, pmm2, and2, prdm5, sox5, dla, col18a1a, ascl1a, pitx3, rpl22, smad1, tbx2b, cdon, itga8, adgrg6, zeb1b, prdm1a, col4a6

Gene list: erythrocyte maturation (GO:0043249)
